# regulation of DNA strand resection involved in replication fork processing (GO:0110026)

Organism: Mus musculus
Source: miEAA, GO Annotations indirect mature

microRNAs (7):
mmu-miR-669f-3p, mmu-miR-3076-3p, mmu-miR-298-5p, mmu-miR-340-5p, mmu-miR-7b-5p, mmu-miR-709, mmu-miR-666-3p
